microRNA set: NONMMUG016079
Species: Mus musculus
Database: miEAA, NPInter mature

microRNAs (5):
- mmu-miR-186-5p
- mmu-miR-290a-5p
- mmu-miR-292a-5p
- mmu-miR-293-5p
- mmu-miR-335-5p
